# THO complex part of transcription export complex (GO:0000445)

Organism: Homo sapiens
Source: miEAA, GO Annotations indirect mature

microRNAs (62):
hsa-miR-4430, hsa-miR-6506-5p, hsa-miR-7703, hsa-miR-6807-5p, hsa-miR-517b-3p, hsa-miR-1227-3p, hsa-miR-766-3p, hsa-miR-6512-3p, hsa-miR-4793-3p, hsa-miR-7106-3p, hsa-miR-4638-3p, hsa-miR-21-5p, hsa-miR-510-5p, hsa-miR-641, hsa-miR-619-5p, hsa-miR-4252, hsa-miR-30a-3p, hsa-miR-3156-3p, hsa-miR-3690, hsa-miR-1972, hsa-miR-6842-3p, hsa-miR-4650-5p, hsa-miR-3116, hsa-miR-98-5p, hsa-miR-4740-3p,
hsa-miR-5787, hsa-miR-517a-3p, hsa-miR-183-5p, hsa-miR-181b-5p, hsa-miR-218-5p, hsa-miR-124-3p, hsa-let-7f-5p, hsa-miR-6863, hsa-miR-877-3p, hsa-miR-3617-5p, hsa-miR-27b-3p, hsa-miR-7151-3p, hsa-miR-508-5p, hsa-miR-4505, hsa-miR-6849-3p, hsa-miR-921, hsa-miR-27a-3p, hsa-let-7b-5p, hsa-miR-1180-3p, hsa-miR-6720-5p, hsa-miR-517c-3p, hsa-miR-122b-5p, hsa-miR-186-5p, hsa-miR-34a-5p, hsa-miR-6504-3p,
hsa-miR-3140-3p, hsa-miR-155-5p, hsa-miR-6778-3p, hsa-miR-3652, hsa-miR-615-3p, hsa-miR-5089-5p, hsa-miR-26b-5p, hsa-miR-3606-5p, hsa-miR-6831-3p, hsa-miR-532-3p, hsa-miR-6501-3p, hsa-miR-4301
